Organism: Homo sapiens
Source: miEAA, miRPathDB GO Biological process mature

microRNAs (2):
- hsa-miR-19a-3p
- hsa-miR-125b-5p

microRNA set: positive regulation of calcineurin-NFAT signaling cascade
